diabetic retinopathy
Homo sapiens, Rat Genome Database disease ontology annotations

Disease of the RETINA as a complication of DIABETES MELLITUS. It is characterized by the progressive microvascular complications, such as ANEURYSM, interretinal EDEMA, and intraocular PATHOLOGIC NEOVASCULARIZATION.

Identifier: DOID:8947
Synonyms: diabetic retinopathies; retinal abnormality - diabetes-related
Parent terms: is a diabetic angiopathy; is a retinal vascular disease
Child terms with annotated genes: proliferative diabetic retinopathy (33); background diabetic retinopathy (6)
Evidence codes: EXP inferred from experiment; IAGP association of genotype and phenotype; IDA direct assay; IEA electronic annotation; IEP expression pattern; IMP mutant phenotype; ISO sequence orthology; ISS sequence or structural similarity

Genes annotated directly (152):
- EPO: IAGP PMID:18458324; IDA PMID:18235022; IEP PMID:18670462 | susceptibility, IMP PMID:24508793
- SLIT2: ISO PMID:28973045
- FUCA1: ISO PMID:10353622
- IGF1R: disease progression, ISO PMID:12781065
- SERPINA4: IEP PMID:8950506
- ELOVL4: ISO PMID:24736612
- XRCC1: susceptibility, IAGP PMID:30472145
- OCLN: treatment, ISO PMID:25685822
- F3: IEP PMID:12417540
- NPR3: ISO PMID:15789000
- APOH: IEP PMID:18695102
- ACE: IEP PMID:2157294; IEA from GAD PMID:15118671 | susceptibility, IAGP PMID:11106834; IAGP PMID:23065222
- STRA6: treatment, ISO PMID:30096827
- CAT: ISO PMID:21314438
- MTHFR: susceptibility, IAGP PMID:9040583
- NOS3: IAGP PMID:11918626; IAGP PMID:17973941; ISO PMID:23059402 | onset, IAGP PMID:15890549 | severity, ISO PMID:20435587 | susceptibility, IAGP PMID:23776381 | treatment, ISO PMID:18840783
- PPARGC1A: ISO PMID:20566666; ISO PMID:22003111
- MMP9: IDA PMID:16643893; ISO PMID:21933988 | disease progression, IEP PMID:10374894
- RBP4: severity, IEP PMID:30135138
- IL10: IAGP PMID:22105495; IEP PMID:16696964; IEP PMID:18978347 | susceptibility, IEP PMID:18988929
- APOE: susceptibility, IAGP PMID:16862278
- HES1: ISO PMID:30787185
- HIF1A: ISO PMID:22110070 | severity, IEP PMID:17229797 | treatment, ISO PMID:20515763
- CLDN1: treatment, ISO PMID:25685822
- IGF1: IEP PMID:17194636 | susceptibility, IAGP PMID:16873705
- INSR (insulin receptor): ISS from MouseDO
- SOD1: EXP from CTD PMID:19074809; IMP PMID:19074809
- SERPINE1: IEP PMID:9201602 | susceptibility, IAGP PMID:19419896; IAGP PMID:23281898
- NGF: IEP PMID:18282491; ISO PMID:24030532
- NPPA: IEP PMID:15273657
- AKT1 (AKT serine/threonine kinase 1): ISO PMID:31759996
- CFB: IAGP PMID:23864767
- MIR320A: IEP PMID:32178730
- HLA-B: susceptibility, IAGP PMID:22981956
- GGT1: IEP PMID:11311965
- CD59: ISO PMID:12453906
- TIMM44: ISO PMID:22003103
- IL18: IEP PMID:16260350; ISO PMID:19011009
- ROBO1 (roundabout guidance receptor 1): ISO PMID:28973045
- IL1B: IEP PMID:16284605; IEP PMID:18978347
- KEAP1: ISO PMID:23633659
- CLU: treatment, IDA PMID:19875648
- ITGB3 (integrin subunit beta 3): IEP PMID:11375345
- MIR499A: ISO PMID:32160960
- APOC3: severity, IEP PMID:15642486
- ITGA2: severity, IAGP PMID:12540964 | susceptibility, IAGP PMID:23776381
- PLK4: treatment, ISO PMID:33416109
- TGFBR2 (transforming growth factor beta receptor 2): IAGP from ClinVar PMID:15731757; IAGP from ClinVar PMID:16799921; IAGP from ClinVar PMID:17576681; 3 more
- BDKRB1: treatment, ISO PMID:18311190
- HRAS: ISO PMID:14988264
- INS: IDA PMID:22046295; ISO from CTD PMID:30463601
- MIR17: treatment, ISO PMID:33333415
- MESP1: IEP PMID:33221518
- ENG: IEP PMID:16202216
- EP300: ISO PMID:21885871
- CCL2: ISO PMID:23010641
- RETN (resistin): IEP PMID:17303077
- ADAMTS9-AS2: susceptibility, IAGP PMID:28821857
- GLO1: IAGP PMID:21738003
- SIRT1: EXP from CTD PMID:24894401
- PIK3CG: ISO PMID:31759996
- ACP1 (acid phosphatase 1): IDA PMID:12495297
- AQP4: ISO PMID:22449442
- CXCL12: severity, IEP PMID:15630447
- ADM: IEP PMID:19216096
- F13A1: IEP PMID:11375345
- SERPINF1 (serpin family F member 1): IAGP PMID:17658465; IEP PMID:18455830; IEP PMID:19365032; 2 more | severity, IEP PMID:15059706
- GAPDH: ISO PMID:18852331
- PF4: ISO PMID:23352833
- HFE: IAGP PMID:15347835
- SGF29: severity, IAGP PMID:21441570
- ITGAM: ISO PMID:33614447
- MFN2: ISO PMID:28487236
- F7: IEP PMID:10837382
- CASP9: IEP PMID:18369072
- ICAM1: EXP from CTD PMID:10485912; IAGP PMID:18942221; IEP PMID:18834676 | treatment, ISO PMID:25066112
- VWF: IEP PMID:10077454
- NUTF2 (nuclear transport factor 2): IEP PMID:19404486 | treatment, ISO PMID:19404486
- KDM1A: IEP PMID:23423566; ISO PMID:23423566
- VDR: IAGP PMID:15899948
- PPARG: ISO PMID:17003451
- GC (GC vitamin D binding protein): IEP PMID:16080911
- NR3C1: ISO PMID:37904673
- APOB: IDA PMID:19448981
- WFS1: susceptibility, IAGP PMID:28821857
- CCL5: IEP PMID:18978347 | severity, IEP PMID:16249511
- ANGPT1: IMP PMID:12000720
- FLT1: IMP PMID:17143550 | treatment, ISO PMID:18174522
- ELN: IDA PMID:11707314
- NOTCH1: treatment, ISO PMID:30787185
- AGT: EXP from CTD PMID:15387897; IAGP PMID:10862638 | treatment, ISO PMID:21792177
- TLR4: onset, IAGP PMID:19135114
- MYSM1: susceptibility, IAGP PMID:21310492
- VEGFA: EXP from CTD PMID:11978667; IAGP PMID:16636650; IAGP PMID:17513698; 2 more
- CD34: ISO PMID:31759996
- PTEN: ISO PMID:31759996
- FGF2: IAGP PMID:17997184; IAGP PMID:18279437; IEP PMID:9141532; 1 more
- IL1A: IEP PMID:18978347
- HEY2 (hes related family bHLH transcription factor with YRPW motif 2): ISO PMID:30787185
- HLA-DRB1: susceptibility, IAGP PMID:23837223
- KCNJ10: treatment, ISO PMID:21672350; ISO PMID:22143324
- NRP1: treatment, ISO PMID:26554379
- ANGPT2 (angiopoietin 2): ISO PMID:16520919
- PON1: EXP from CTD PMID:20012460; IEP PMID:20012460 | susceptibility, IAGP PMID:15270786; IAGP PMID:16949520; IAGP PMID:24100645
- MIR126: ISO PMID:33416109 | ameliorates, ISO PMID:33416109
- AOC3: IEP PMID:11522499
- ANG: IDA PMID:18978347
- ADRB3: IAGP PMID:9313761
- GH1: IDA PMID:3183302
- NFE2L2: ISO PMID:23633659
- GAD2 (glutamate decarboxylase 2): EXP from CTD PMID:21412422
- MIR21: ISO PMID:31759996
- CXCL10: IEP PMID:17194635
- HGF: IEP PMID:15525877 | disease progression, IEP PMID:18335393
- VCAM1: IEP PMID:19237221
- JAG1: ISO PMID:30787185
- EGFR (epidermal growth factor receptor): IEP PMID:7947554 | treatment, ISO PMID:23831329
- AGER: IAGP PMID:11375354; IAGP PMID:16969646; IAGP PMID:22116960; 3 more | severity, IAGP PMID:16969646 | susceptibility, IAGP PMID:19542745 | treatment, ISO PMID:22171162; ISO PMID:23146804
- VTN: IEP PMID:7536680; ISO PMID:8804356
- TNF: IAGP PMID:22105495; IEP PMID:16284605 | disease progression, IEP PMID:10540181
- GLUL: treatment, ISO PMID:34133251
- UTS2: IEP PMID:18338983
- EDN1: IAGP PMID:18806884; IEP PMID:19293263; ISO PMID:20628425
- DLL4: ISO PMID:30787185 | severity, IEP PMID:34362349
- GSTM1: susceptibility, IAGP PMID:19752172
- ATG7 (autophagy related 7): ISO PMID:32272782
- AGTR1: EXP from CTD PMID:16601577
- CASP3: EXP from CTD PMID:20654064; ISO PMID:19013511; ISO PMID:19187597
- BECN1: ISO PMID:32272782
- NOS1: ISO PMID:17545029
- CRP: EXP from CTD PMID:20012460; IEP PMID:20012460
- APOA4: IEP PMID:19081814
- HLA-DQB1: severity, IAGP PMID:8932997 | susceptibility, IAGP PMID:19551681
- CCR5: ISO PMID:22677420
- MMP2: IDA PMID:12714657; IEP PMID:18552985
- CYBA: ISO PMID:19685553
- GSTT1: disease progression, IAGP PMID:15927971
- BDNF: ISO PMID:15331553
- CCN2: ISO PMID:19450451
- THBS1: EXP from CTD PMID:17117553; ISO PMID:17117553
- IREB2: treatment, ISO PMID:35275447
- PGF: ISO PMID:21408222
- ADIPOQ: IAGP PMID:24655058 | disease progression, IEP PMID:17970779
- IL6: IAGP PMID:19140096; IEP PMID:17725274; IEP PMID:18988929 | susceptibility, IAGP PMID:19542902
- CFH: IAGP PMID:23296223; IAGP PMID:23864767
- ACE2: EXP from CTD PMID:31380462 | treatment, IMP PMID:21792177; IMP PMID:31380462
- VPS26A: susceptibility, IAGP PMID:28821857
- SOD3: IDA PMID:12663605
- ITGA4: treatment, ISO PMID:19553613
- AKR1B1: ISO PMID:17003340; ISO PMID:8150024 | susceptibility, IAGP PMID:16701918; IAGP PMID:19587357
- LTA: susceptibility, IAGP PMID:11399938
- CDKAL1: disease progression, IAGP PMID:28821857

Shown not to apply (11):
- APOE : no association, IAGP PMID:11495633
- TNF : no association, IAGP PMID:16979413
- SERPINE1 : no association, IAGP PMID:12660488; IAGP PMID:7974340
- ITGA2 : no association, IAGP PMID:18806884; IAGP PMID:21632096
- GSTT1 : no association, IAGP PMID:19752172
- CFB : no association, IAGP PMID:23864767
- LTA : no association, IAGP PMID:16979413
- ACE : no association, IAGP PMID:7729604
- AGER : no association, IAGP PMID:14704946; IAGP PMID:22427038; IAGP PMID:22475522
- AKR1B1 : no association, IAGP PMID:21067572
- NOS3 : no association, IAGP PMID:16581274; IAGP PMID:17558849; IAGP PMID:22017289

Further genes annotated to more specific terms (22):
A2M, BCOR, CALD1, CALU, CCN1, COL5A2, COL6A3, CORO1C, ENPP2, IL6R, LRRC32, MAP3K8, MIR15A, MIR23A, MIR29A, MIR320B1, MIR423, MIR93, PDGFB, PDGFRB, PTPN1, SRSF6
